rRNA (adenine-N1-)-methyltransferase activity
Candida albicans SC5314, Gene Ontology annotations

Catalysis of the reaction: S-adenosyl-L-methionine + adenine(645) in 25S rRNA = S-adenosyl-L-homocysteine + N(1)-methyladenine(645) in 25S rRNA.

Identifier: GO:0106142
Parent terms: is a rRNA (adenine) methyltransferase activity
Aspect: molecular function
Evidence codes: IBA biological aspect of ancestor; IEA electronic annotation

Genes annotated directly (1):
- RRP8 (25S rRNA (adenine645-N1)-methyltransferase): enables, IEA; IBA
